Organism: Rattus norvegicus
Source: Rat Genome Database disease ontology annotations (part 2 of 2)
Evidence codes: ISO sequence orthology

Genes annotated directly: ISO from ClinVar, continued:
Snrnp48, Glb1l2, Zfp706, Adamts4, Gramd1c, Pola1, Hdhd5, Ankrd16, Prps2, Sipa1l1, Ica1, P4ha3, Tent4b, Arfip1, Insr, Ddit4l, Cntd1, Hace1, Adcy5, Polr2a, Fam149a, Vstm1, Gpr158, Cic, Thoc6,
Plxnd1, Col26a1, Slc1a3, Ldhc, Hap1, Csnk1d, Morc1, Palm, Kcnma1, Rnf128, Ggh, Tex11, Def8, Micall2, Mpz, Dnajc18, Fancg, Snrnp200, Phtf1, Mrpl49, Zc3h6, Rbm19, Tmem134, Npat, Cask,
Lnpk, Zfp618, Aox1, Ntn4, Slc9a3, Rnf145, Tacc3, Zfp457, Psme4, Unc13a, Psmd8, Prim1, Efhb, Sh2d4a, Enpp1, Ncoa1, Hnrnpa2b1, Prkag2, Cherp, Slc27a4, Zcwpw1, Rsph14, Gria3, Recql5, Cux1,
Zfp473, Mtrex, Mgrn1, Sec23a, L3mbtl1, Ecel1, Nup133, Steap3, Dapk2, Atp13a3, Stoml3, Ing1, Creb3l1, Tldc2, Gfm1, Zmpste24, Acap3, Rabl3, Wdr86, Shc1, Clstn2, Oxnad1, Esm1, Babam2, Zdhhc18,
Atr, Rnf150, Nlrp2, Sart3, Znhit3, Prr5, Ttyh2, Cbfa2t2, Spmip7, Myo19, Zfp362, Satb1, Utrn, Hoxa3, Ltbp4, Fn1, Trip11, Gtf2e1, Tmprss9, Pard3, Ndufb10, Naaladl1, Stk11ip, Abcb4, Ccdc146,
Ldlr, Hdac4, Fbn1, Ppa2, Phf14, Golga4, Kif17, Agtpbp1, Uba7, Ncr1, Frmpd4, Lats2, Anpep, Iffo1, Il1rn, Iqce, Smg5, Ppp1r9a, Zfp276, Cgnl1, Ajap1, Ginm1, Antxrl1, Blvra, Dctn1,
Adgrg3, Stard13, Sco1, Cep112, Cox4i1, Cacna1g, Exosc9, Nelfe, Runx3, Tet1, Abhd3, Cbx3, Cd74, Dhx34, Cfap97, Map3k10, Hmgcll1, Baiap2, Pms1, Nrg1, Cenpf, Nln, Cntnap3, Sox13, Dele1,
Itpr2, Sp4, Adgrg6, Usp46, Dnajb14, Rgsl1, Ppfia2, Lime1, Slc43a3, Dab2, Slc27a1, Carf, Msh3, Adtrp, Derl1, Nol10, Cntn2, Alms1, Smad4, Lama3, Cep120, Numb, Chordc1, Dpysl2, Tmem114,
Prpf8, Dlc1, Usp32, Ddx31, Ddx46, Ccdc30, Mccc2, Six6os1, Taf13, Mob1b, Gpx3, Ralgapa1, Azin1, Ctsa, Abcc4, Camta1, Ate1, Naxd, Tsen34, Vtn, Ano6, Clec16a, Ptprs, Bbs5, Cdc16,
Fam114a2, Arhgef1, Dhps, Pde8a, Prmt2, Kitlg, Mtmr12, Ercc8, Ubac1, Ube2e1, Znf454, Rpusd3, Map4k4, Rptor, Ido1, Chchd7, Pacrgl, Map2k5, Meig1, Plxdc1, Sgf29, Usp7, Aass, Thnsl2, Tubgcp2,
Btbd8, Rad23a, Shcbp1l, Rfx3, Nebl, Xab2, Faf2, Mme, Actr1a, Fem1c, Nudt13, Pmp22, Atpsckmt, Abcc1, Sorcs2, Cspg4, Ube2d2b, Ddr1, Ccdc73, Kcnh1, Odr4, Polr3b, Kin, Mtch1, Pop4,
Gbf1, Mylk2, Tasp1, Atg2b, Wdr35, Hadhb, Ankrd45, Lsr, Kcnk13, Tfip11, Nup107, Psmd2, Ptpro, Cers2, Efcab11, Cacna2d4, Abcc10, Tmem184a, Mia2, Ager, Tex30, Tbce, Id4, Atxn2l, Hsp90b1,
Ap2a1, N4bp2l1, Ptpn13, Clptm1, Col11a2, Axdnd1, Yju2b, Dll1, Map4, Snrpa, Afap1l2, Vill, Wbp4, Eri2, Flywch1, Adam32, Ggcx, Dph1, Phlpp2, Ccna2, Arfgef1, Cmbl, Exosc8, Lin7b, Svil,
Rergl, Ace, Iqck, Sidt2, Defa5, Rcvrn, Tcp11l1, Nmt1, Zmym2, Abtb1, Erc1, Urod, Tmem245, Tmem8b, Cln3, Ppp1r21, Pabpc4, Cnep1r1, Rps6kb1, Lrp10, Crabp2, Fes, Pik3ip1, Rbm28, Nol7,
Fbxo44, Sec23b, Myo5b, Wdr45b, Tmem178b, Ubn1, Ndufa10, Plcb4, Mrtfb, Fhad1, Ccno, Ascc2, Fosl1, Atp6v0d2, Anapc1, Med13, Daam2, Bbs7, Lrig1, Colec10, Fxn, Rbm26, Dpy19l3, Csnk1g2, Dpy19l2,
Dcaf8, Sirt3, Arhgef4, Fbxl18, Sesn2, Stam, Wdr59, Mib2, Pik3r6, Ranbp17, Ell2, Hnmt, Mlxip, Bpi, St6gal1, Osmr, Muc12, Apc2, Relch, Macroh2a2, Nol12, C1h9orf85, Mcrip1, Diaph3, Tmtc3,
Pm20d2, Per2, Mri1, Tmem222, Eya3, Trmt11, Ank2, Gli4, Ampd3, Spire1, Heatr5b, Stard3, Dstyk, Adgrl3, Cmpk1, Atg16l1, Cracdl, Aldh16a1, Med30, Myom2, Mis18a, Dnajc8, RT1-Hb-ps1, C7h8orf82, Slc9b1,
Pla2g4e, Sbspon, Cacnb2, Tec, Saxo6, Matk, Med12l, Tmem62, Rab12, Tcp11l2, Gpatch1, Syt6, Zfp653, Chl1, Gbe1, Apol9a, Pcid2, Vps54, Pik3cb, Fras1, Adar, Apbb1, Ssbp3, Pcnx3, Bbs12,
Ppargc1b, Zc3h14, Gpr139, Dtnb, Il16, Bax, Gal3st3, Miga1, Tvp23b, Vps51, Ube3a, Vwa3b, Rad54b, Lmnb1, Tmem164, Tmem208, Hykk, Ccser2, Gabrg3, Phlpp1, Flnb, Slc6a6, Cfap100, Eef1akmt3, Nek4,
Pde5a, Shcbp1, Mast2, Selp, Retsat, Rit2, Espl1, Spmip1, Pkd1l1, Zswim6, Capn3, Mxd3, Havcr2, Ptprd, L3mbtl4, Polq, Lmbrd2, Atp2b4, Mapkapk3, Btf3, Slc27a2, Clasp2, Obsl1, Proser1, Tram2,
Dlg3, Spef2, Bub1, Crabp1, Ncoa3, E4f1, Mical2, Mgat5, Brd9, Spta1, Psd, Srsf4, Tmem25, Rp2, Col15a1, Siglec1, Hnrnpm, Cops5, Ankrd6, Pggt1b, Copb2, Wdr12, Ruvbl2, Prss36, Rttn,
Ttc7a, Crybg3, Marchf8, Sod2, Camta2, Asgr2, Slc33a2, Tbc1d9, Zscan10, Abcc3, Cul5, Acacb, Mboat1, Gstm4, Taf3, Pum1, Rhno1, Xrcc6, Notch2, Gars1, Ing3, Tpk1, Ankrd39, Calm3, B4galnt4,
Myo7b, Dnah1, Cdc73, Ints4, Zfp335, Ppp4r1, Clgn, Rps13, Pum2, Gabpa, Nr1i3, Cep152, Fbxo27, Inpp5f, Arrb2, Galnt16, Prpf3, Prex1, Srbd1, Agbl4, Relb, Xirp2, Rangap1, Igf2r, Pigp,
Tpm4, B3galnt1, Get4, Dhx16, Thap2, Synpo2, Tpcn2, Slc39a10, Nfs1, Kif13b, Slc22a17, Cdc42bpa, Ints3, Rhebl1, Rer1, Tkfc, Tnni1, Kars1, Josd2, Egfr, Trim5, Insc, Hdac5, Atp11b, Birc3,
Nlrp3, Lyst, Pkn1, Efr3a, Fbxo8, Clxn, Gas2, Mrpl1, Ice1, Ebf3, Frmpd2, Cgrrf1, Vps35, Thop1, Gps2, Dusp11, Chst15, Slc39a14, Mbd2, Dcxr, Heg1, Fgf18, Srek1ip1, Tsr1, Nme7,
Mapkapk5, Zfat, Nfat5, Usp48, Ipp, Hbp1, Serp1, Rad23b, Gabpb2, Mrpl58, Tc2n, C9orf72, Caskin1, Enpp3, Leo1, Oxa1l, Ppp4r2, Dennd2b, F13a1, Usp1, Ints6l, Rgs10, Zfp687, Dnal1, Slc6a7,
Hmgcl, Bmal2, Sdhaf4, Cdh26, Zmym4, Rnf170, Jdp2, Arfgef3, Ccdc63, Rai14, Dnm1l, Il15ra, Nsun4, Aimp1, Syvn1, Slc34a3, Alg13, Dnah10, Lrch3, Smc1b, Itgb8, Bckdk, Adcyap1r1, Phf19, Tenm1,
Sytl2, Vwa5a, Htra3, Peli2, Tti2, Nipbl, Prr5l, Prickle4, Krt27, Cdk10, Rhot1, Zfp57, Adam9, Ticrr, Gcc2, Sbf2, Tulp3, Rfxank, C15h3orf49, Krt222, Qrich1, Nfrkb, Psmf1, Dip2a, Pex3,
Gmfb, Srgap3, Gsr, Dpyd, Nit2, Cd22, Gamt, Nup155, Rapgef3, Ppm1b, Cacna2d2, Zfp507, Chtf18, Galnt7, Cnot7, Gigyf1, Cars1, Cdhr4, Slamf8, Lars1, Alcam, Aldh5a1, Pnpla6, Gpsm1, Esco2,
Larp4, Patl1, Eif3d, Frrs1, Arc, Aak1, Pan2, Cntrl, Apbb2, Thoc5, Clhc1, Ints1, Taf15, Abraxas2, Dennd1c, Slit2, Ciz1, Tedc2, Arhgap45, Erich6b, Dars1, Skic2, Dpf3, Rap1gap, Irf7,
Krt86, Sfi1, Foxo1, Lss, Grik2, Banp, Noc2l, Rnf149, Mllt6, Ltbr, Naa20, Bcl3, Frg1, Wasf1, Asmtl, Snx27, Tapbp, Gmfg, Pvt1, Slc66a1, Ccnf, Mthfd1, Prex2, Gcn1, Map2k6,
Abcb6, Adgrf5, Spop, Robo2, Igsf8, Exoc5, Hacl1, Slco2a1, Dok5, Vps8, Cep135, Ppm1k, Etl4, Gtf2f1, Kera, Jarid2, Chchd3, Tmem191c, Mphosph6, Fbxo9, Luzp1, Mprip, Cfap91, Slc38a7, Slc2a10,
Nup88, Parpbp, Dnaja4, Lrrk1, Clmp, Ehmt2, Faim2, Slc39a5, Zfp18, Enpp2, Snrnp27, Zzef1, Ssr4, Rps2, Txndc17, Sycp2, Rgs1, Ccdc125, Glis1, Lrp3, Bend2, Slc25a35, Pank4, Tmem242, Kiaa0586,
Keap1, Mta3, Grid2, Lrrc45, Afg3l2, Alg10, Zbtb20, Scrib, Pcm1, Il23r, Hnrnpc, Nlgn2, Slc30a7, Mocos, Mertk, Npnt, Mpi, Rusc2, Oas2, Iqcb1, Trip4, Map7d2, Fbxo7, Pex1, Nrap,
Prkcq, Alpk2, Lamp1, Mterf3, Hacl2, Cmip, Ifrd1, Smurf2, Mcf2l, Pld2, Psmg1, Nsmaf, Enox2, Timd4, Tars1, Ush2a, Fer1l5, Rasal1, Itpka, Vash1, Gnptab, Rnf2, Rftn2, Zfp385d, Med24,
Flt3, Pank1, Taf12, Bltp3a, Cdh24, Gpsm2, Morf4l1, Prepl, Pds5a, Nmnat2, Itga4, Pnkp, Dpp3, Ccdc81, Natd1, Ubr2, Herc3, Poc1a, Stn1, Isg20l2, Naa25, Casp9, Kif18b, Pgbd5, Slc6a12,
Pudp, Renbp, Mknk1, Senp6, Ppp1r13l, Ubr3, Mrpl4, Msr1, Mapk9, Pex2, Casp6, Nat8, Ggnbp2, Capn5, Usp43, Brsk2, Crtc1, Lipc, Ctsc, Kremen2, Mitd1, Adamtsl1, Uggt2, Usp39, Mkln1,
Nfib, Arhgap44, Mfsd1, Ces4a, Zbtb44, Mgam, Atosa, Hormad2, Fzd3, Nt5dc3, Il27ra, Zkscan2, Myocd, Mphosph9, Trim23, Cd164, Ephx2, Pde3a, Cox10, Fkbp11, Clns1a, Epcam, Ubxn7, Rhbdf1, Tmtc1,
Mmab, Wac, Ntn1, Ano3, Ocel1, Fcmr, Pan3, Zscan12, Myo18b, Tns3, Pkdcc, Aoah, Cmya5, Crip2, Cdc14b, Urb1, Tbc1d5, Ext2, Tex29, Neu1, Zfp266, Tnks2, Cpne8, Stox2, Igsf21,
Ensa, Hmcn1, Mrpl48, Ptpre, Bak1, Map3k6, Cog3, Phf10, Abca2, Muc4, Mob3a, Ptges2, Agrp, C2cd4b, Arid1b, Cttnbp2, Limk2, Col5a3, Abcg1, Slc6a13, Setd3, Fbxo43, Lgals8, Slc16a5, Notum,
Krabd3, R3hdm4, Tmtc4, U2af2, Slc37a1, Col3a1, Nlrx1, Mipol1, Bcr, Samd5, Asb1, Ranbp3l, Notch1, Zer1, Flnc, Hrc, Supt5h, Catsperd, Bcl9, Ulk2, Rsf1, Map2k1, Fbxo2, Cttn, Mettl4,
Tmed10, Dao, Usf1, Itih4, Grap2, Togaram1, Itpkc, Cd79b, Pld5, Ints10, Dnajb12, Mllt3, Actr10, Arvcf, Slc43a1, Adra1d, Ddx59, Tmem19, Cyth2, Fscn3, Tbc1d8b, Ildr2, Son, Sf3b3, Odf2,
Stag1, Tstd2, Luc7l3, Adgra3, Col19a1, Rab2b, Zmym5, Ctsk, Thumpd3, Ubqln1, Rev1, Eno3, Noc3l, Rwdd4, Extl1, Sema5a, Tbcd, Htatip2, Sptb, Fhl3, Rbbp6, Mthfsd, Mfap3l, Cdh23, Tbc1d2b,
Rnf44, Elmo1, Mark3, Frmd1, Esyt1, Hopx, Mga, Clmn, Sntb2, Srrt, Sh3pxd2b, Lrrc47, Arap2, Gucy1a1, Asl, Ttc9c, Metap1d, Sptbn2, Dido1, Unc79, Helz2, Topbp1, Dse, Dnaaf5, Svep1,
Atp6v1c1, Ppp3cb, Tlk1, Rnf214, Ttbk1, Invs, Heatr3, Ablim2, Exoc2, Sppl3, Lgsn, Pitrm1, Habp2, Cdh5, Cep70, Vps53, Chst2, Stab1, Stx18, Arhgap22, Tmem266, Zfp385c, Plppr5, Pdgfb, Qrich2,
Snx19, Ppip5k2, Mknk2, Pnpt1, Dgkq, Notch4, Rab17, Fastk, Taf1a, Slc4a8, Kazald1, Sec24b, Pcsk5, Aplp2, Snapc4, Asic5, Anxa6, Senp1, Kif1b, Rapgef5, Pcgf3, Bdp1, Shoc1, L3mbtl2, Polr2e,
Galnt15, L3hypdh, Btaf1, Mrpl28, Wnk2, Np4, Ncapd3, Hip1, Zfp777, Clcn7, C13h1orf74, Ngef, Cab39l, Pcdh15, Spata16, Tctn1, Sema4d, Glyr1, Crot, Myo10, Fign, Dlg5, Ica1l, Ppp1r27, Ylpm1,
Incenp, Tnrc18, Zfhx4, Eif4e, Anxa7, Rad17, D2hgdh, G6pc1, Me1, Itsn1, Pigb, E2f2, Wnk3, Irak1, Mlxipl, Idnk, Tjap1, Dcun1d5, Ankle2, Cnbd1, B4galt1, Itgb6, Dnttip1, Cfap69, Slc30a5,
Esr2, Sybu, Fbxl2, Sh2d7, Drosha, Gnal, Trmt1, Sh2d3c, Cds2, Als2cl, Zswim7, Gclm, Slc25a36, Slc6a15, Helq, Znf783, Prxl2a, Pwwp3a, Atf6b, Frmd3, Midn, Pax6, Crb2, Rspo4, Sfxn3,
Zfhx3, Napsa, Snip1, Acox1, Hdac9, Atn1, Grin3b, Rtf1, Pou6f2, Ptpn11, Slc49a3, Sparc, Trappc14, Cpne3, Atp2c1, Slain1, Wdr82, Dnajc24, Ripor3, Lrig2, Fbl, Csmd1, Depdc7, Slc29a4, Zfp414,
Slc41a2, Vav1, Pcf11, Zfyve1, Yeats2, Prdm10, Snx25, Elf2, Abhd12, Meis1, Clnk, Snrpa1, Pkp4, Fam20a, Klhl17, Sec11c, Phf2, Tmem123, Pram1, Pnpla3, Zmynd15, Wdr97, Gramd1a, Usp15, Grm4,
Bag6, Ncan, Nos2, Itm2a, Gfi1, RT1-M3-1, Mgst1, Abcc8, Usp30, Arcn1, Ywhae, Nat10, Nucks1, Oaz1, Lcmt1, Cadm4, Ralgapb, Samd4b, Acer2, Esd, Cactin, Kiaa0825, Fhl2, Trak1, Hunk,
Fez2, Zwilch, Pstk, Fbxl8, Susd4, Csnk2a1, Trpm2, Tbc1d1, Mettl25b, Clstn3, Nr1h2, Acsf3, Trim3, Cyth4, Ermp1, Abcc5, Gpcpd1, Ptprh, Nme4, Hectd1, Hs1bp3, Nemp1, Pikfyve, Phf12, Sqle,
Snupn, Ntrk1, Grin2c, Aplp1, Klc3, Sarnp, Il31ra, Has3, Dnah8, Zfp629, Trappc11, Gps1, Spata22, Vac14, Cfap20dc, Pex13, Cct5, Msrb2, Drc11, Hexd, Oxr1, Aadat, Mat2b, Cadps, Nck1,
Rap1gds1, Nuf2, Nxnl2, Eif4e3, Ttll10, Eif3b, Golga3, Card19, Taok3, Rab6b, Ppat, Mmp15, Macrod2, Mapk4, Ybx3, Pappa, Dazap1, Mlec, Sipa1, Blm, Mast3, Clip2, Maff, Smtn, Gclc,
Ms4a1, Rgs14, Lamp2, Dtnbp1, Cyp2c11, Abhd5, Prkce, Lrp2, Npepps, Zfp318, Usp20, Lims2, Grm8, Csgalnact1, Rhpn1, Aifm3, Acss2, Il10ra, Acat2, Alas1, Phaf1, Zfp384, Prkci, Gak, Abca6,
Arhgap27, Morn1, Spata6l, Zfp106, Hprt1, Tnfsf14, Mob1a, Orc6, Obscn, Arhgap17, Flii, Tenm3, Fxyd1, Nol4l, Klrb1, Cnot6l, Tulp2, Bod1l1, Suco, Cd300a, Fam221a, Rabgef1, Ugdh, Ncs1, Vsx1,
Tcf7l2, Cap2, Dync1h1, Tfpt, Nisch, Ccp110, Nup188, Ablim1, Pde1c, Rnf215, Lactb, Trappc12, Tmprss6, Cnn3, Traf7, Tiparp, Hmmr, Snrnp70, Fkbp5, Hsd17b4, Col7a1, Mtmr10, Klk12, Kif27, Mettl2a,
Dcaf13, Pigg, Sorbs3, Gpr142, Tgoln2, Psen1, Deptor, Klhl7, Tmem202, Trpm8, Fbxo28, Camk2d, Otulinl, Nckap1l, Ggt1, Rps3a, Braf, Rnf126, Vps41, Mtx2, Plppr1, Pknox1, Tial1, Hspa8, Prkar2b,
Calb1, Ccbe1, Nfe2l1, Kcnh2, Rab6a, Stk26, Mest, Zfp458, Tspan2, Zdhhc6, Sh3bp5, Sergef, Slc23a1, Tmx3, Cdh10, Helb, Tert, Adgrg1, Fam107b, Nova2, Sigirr, Atp2a3, Spdl1, Emid1, Mcub,
Gns, Kat2b, Sfmbt1, Wdsub1, Ehd1, Mok, Slc35g1, Ero1a, Supt6h, Chd7, B3galnt2, Tmem150c, St7l, Metap2, Trub2, Myo15a, Pigx, C1galt1, Tprkb, Usf2, Gatb, Lrp4, Nt5c2, Fchsd2, Brk1,
Dhx8, Brd4, Pabir3, Cpa4, Prelid2, Oxsr1, Hnrnpul1, Ccdc18, Psmc3, Cdk6, Prelid3a, Irag2, Kif21b, Kcnab1, Raph1, Optn, Tefm, Fcgr2b, Frs3, Tnks, Samtor, C1ql3, C10h5orf47, Ctr9, E2f1,
Arid2, Jph1, Git2, Prdm1, Rasa3, Knstrn, Galnt3, Srebf1, Espn, Tmem35b, Papss1, Fmnl3, Cmpk2, Fyco1, Klhdc1, Sycp3, Map9, Pdcd4, Cldn12, Nlrp12, Snx30, Zfp322a, Psmd7, Fbh1, Mapt,
Fech, Nlgn3, Csf2ra, Ptpru, Ap2m1, Sfpq, Fam228a, Pi4kb, C8h11orf65, Txn2, Gtpbp10, Dennd2a, Ninl, Gatd3a, Rin3, Nid2, Dcdc2a, Septin9, Ncoa7, Trpc4ap, Cytip, Wnk1, Hps5, Fbxo4, Zfp862,
Piwil1, Prkx, Atm, Slc25a46, Strbp, Ttc12, Tbc1d23, Ralgapa2, Yif1a, Qtgal, Rpf2, Nfasc, Wdr54, Upb1, Postn, Sympk, Lingo3, Timm9, Nek11, Arid5a, Pds5b, Fcsk, Ranbp1, Farsb, Adamts7,
Spn, Clul1, Mical3, Slc17a3, Tmem87b, Rpl13, Abcd3, Pgm2l1, Klf11, Ttll4, Cimip5, Naglu, Shprh, Sptbn4, Pdlim5, Hmg20a, Nostrin, Apmap, Rnf39, Prom2, C14h1orf146, Gnl3, Nipsnap3b, Cpped1, Fbxw9,
Hsph1, Ankk1, Ndst1, Foxp4, Sun5, Tmbim6, Emc3, Tiprl, Ints13, Eif4g3, Reep1, L3mbtl3, Arhgef2, Casd1, Nup85, Abi3bp, Gnb5, C2h5orf34, Irak2, Cachd1, Csf3r, Ctdspl2, Hmg20b, Becn1, Rassf1,
Sh3bgrl2, Nr2c1, Cldn18, Dap3, Trdmt1, RT1-Bb, Tmem106b, Axin2, Herc4, Abcc9, Epha6, Rasgrp3, Galnt9, Vps11, Tmem154, Taf9b, Fam168a, Crppa, Col22a1, Mrps5, Cep72, Egr3, Tbata, Sap30bp, Fanca,
Med16, Armc8, Mcoln2, Rps6kl1, Igsf9b, Nup153, Ganc, Wdr76, Klk1, Cplane1, Jmjd8, Akna, Wwp2, Sars2, Flywch2, Itgax, Rig1, Anln, Bzw2, Fcho1, Cep104, Zfp142, Kidins220, Commd4, Cdc42,
Scrn2, Rpl3, Klhdc4, Edc3, Nr3c2, Ndrg2, Sv2b, Arhgef10l, Pde9a, Diaph2, Dcun1d3, Gmpr, Mtch2, P2rx4, Nlrp6, Rpl28, Slc4a3, Rasgrp1, Abcc6, Arhgef26, Adamts14, Prkar1a, Acsl4, Rictor, C12h12orf43,
Ryr1, Sec24a, Asap3, Mro, Tmem163, Dhrs4, Pls1, Ankrd2, Togaram2, Kansl1, Pah, Snx14, Fbxl20, Slc3a2, Ubash3b, Smpd4, Ntn5, Rasgef1a, Smc1a, Chd5, Zp3, Bmp1, N4bp1, Dis3l, Cep192,
Plcb2, Il4i1, Pnck, Armc6, Zfp148, Sema3b, Med6, Cyp4x1, Krt1, Tex14, Nlrc3, Nyap1, Smc3, Tigit, Pnpla7, Sdk2, Fndc3a, Asap1, Cog7, Ralgds, Nipsnap1, Pcyt1a, Th, Ank3, Arap1,
Cdc42bpg, Saal1, Echdc2, Katnal2, Kdm1a, Myo1a, Capn6, Rasgrp4, Gemin2, Ctso, Thsd7a, Dnah14, Xist, Klhl3, Alk, Usp16, Stat1, Bcl2l12, Arhgef10, Ppp2r5c, Sun1, Il1r1, Dnhd1, Xylb, Ccdc117,
Ndfip1, Zfand4, Hspg2, Zdhhc20, Ciita, Ift74, Snx24, E2f4, Pip5k1c, Stk32a, Colgalt1, Eif3j, Khsrp, Bpifb1, Mybl2, Nsg1, Rnf40, Pou2f3, Rab11fip1, Klf3, Shroom1, Uroc1, Sec63, Adgrg5, Ankrd26,
Lmf2, Zfyve19, Rragc, Edf1, Slc12a4, Grm5, Flt1, Mre11, Gpr26, Kcnmb3, Mfsd12, Por, Arrb1, Ankar, Smc2, Hsf2, Col6a6, Eps8, Arhgap23, Cx3cr1, Entrep3, Endov, Sntb1, Atp6v0d1, Dcp1a,
RT1-DOa, Ranbp3, Comp, Iqgap3, Npffr1, Smg7, Cmtm4, Igdcc3, Esr1, Atp12a, Phf20, Cd82, Cd59b, Grid2ip, Slc2a8, Sema3d, Ube2j1, Pwp2, Inpp4a, Pip4k2b, Pde2a, Hdac10, Aldh1l1, Rmnd5b, Tenm2,
Lrrc20, Zdhhc3, Usp45, Ccdc90b, Dusp10, Anapc5, Srpx2, Eva1c, Wiz, Otud7b, Chmp6, Crocc, Cyfip2, P2rx6, Pkn3, Mrs2, Ddx5, Hbq1b, Tarbp1, Stag2, Negr1, Plekhh2, Esf1, Synj1, Shc3,
Itsn2, Cdh4, Nubp2, Abtb2, Ncf4, Ncald, Tsnare1, Pcsk6, Ncam1, Tbl1x, Fam110b, Esyt2, Dennd2c, Amn, Safb2, Dync1i2, Zc3h7a, Txndc11, Spire2, Cav3, Igsf9, Rhbdl1, Prdx3, Rpap3, Pcdh9,
Mapkap1, Mecp2, Rala, Slc9a7, Dhx9, Arrdc4, Rps6ka5, Mei1, Fbxl16, Aldh3a1, Sec14l1, Cip2a, Dctn4, Itgb1, B3gat3, Bmp2, Rpl7, Bach1, Ldlrap1, Itga3, Fat4, Spib, Macrod1, Arhgef39, Vrk3,
Sh2d2a, Wars1, C11h3orf52, Ldha, Stat5a, Ptprn2, Lrrc58, Kctd20, Hes3, Intu, Rtn4ip1, Tkt, Arhgap25, Usp19, Daglb, Cry1, Large2, Rcor3, Myh14, Kiaa1671, Ago1, Ptprm, Calu, Qsox2, Apoo,
Crym, Ptcd3, Acad10, Bpnt1, Zup1, Arhgap12, Serinc1, Zc2hc1b, Dyrk1b, Pgbd1, Psen2, Spen, Brwd3, Snx29, Crtc2, Slc8a3, Cit, Coro6, Ubr5, Trpv2, Tmem184b, Actb, Tfap4, Fastkd1, Dnaaf9,
Vps26c, Corin, Heatr1, Cbl, Nox3, Homer3, Parp9, Npm2, Elac2, Med4, Znf599l-ps1, Parp12, Abhd17c, Ergic1, Zfpm2, Aire, Abcf1, Capn8, Uck1, Nhsl3, Golga2, Rps27, Cemip2, Ddx50, Ythdc2,
Spns3, Arid5b, Traf6, Hoga1, Pctp, Rabl2, Tp53i11, Qdpr, Eif4g1, Sclt1, Wdhd1, Firrm, Adam17, Rprd1a, Zfp827, Eva1a, Piezo1, Rnf168, Ubtd2, Stk32c, Rnh1, B4galnt3, Faf1, Gdpd5, Akt3,
Gpm6a, RT1-Ha, Sdha, Zfp462, Sptbn5, Parvb, Ube3b, Picalm, Ndufs2, Sos2, Prkacb, Muc5b, Abca12, Lrrfip2, Egfl6, Elf4, Ptprf, Cibar1, Odf2l, Xpo6, Synm, Appl1, Bloc1s3, Slc34a1, Lipn,
Epn1, Dync2i1, Sft2d2, Col18a1, H6pd, Lasp1, Pik3c2g, Itpr3, Cd69, Rhbdd3, Cul4b, Tdp1, Taf4b, Coq7, Mdn1, Col17a1, Ikbkb, Rmp64, Ccdc141, Smim14, Nr1i2, Celf4, Tpp1, Rrbp1, Sytl5,
Rbbp8, Mtr, Pdzd2, Asph, Il12rb1, Wfdc17, Exoc6b, Jam2, Septin6, Rpusd4, Mroh5, Cct6a, Irs2, Lgals5, Mink1, Plxnc1, Tead1, Tro, Vav2, Lima1, Atrx, Mak16, Xpo7, Fat1, Fam227b,
Crnkl1, Zfp282, Atrnl1, Prkdc, Pde4b, Ap1m2, Ldb1, Tmcc3, Lrp1b, Asgr1, Orc4, Nusap1, Hmox1, Hmgcr, Mapkbp1, Psat1, Efr3b, Tecpr1, Gpbp1l1, Acsm5, Trim33, Plk4, Dmc1, Lgals3, Clps,
Tarm1, Atp5pb, Skap2, Zc3h13, Mmp14, Treml2, Zc3h4, Ddx43, Acsl6, Prkcg, Lipf, Ints8, Amhr2, Rimbp2, Wdr43, Tpst1, Tbc1d31, Rpl36al1, Rbm18, Vma21, Nts, Dnah6, Grhl1, Tor2a, Qpctl,
Morf4l2, Sgsh, Arid3a, Tyrp1, Icam1, Huwe1, Bcl2l13, Epc1, Stxbp4, Itpripl2, Syce1l, Cyp27b1, Prkca, Stx5, Clcn6, Phf1, Mideas, Mlph, Nt5m, Elac1, Cdk5rap2, Pla2g12a, Cux2, Nedd4l, Prdm15,
Gabrb2, Sh3bp1, Bltp1, Ap2a2, Mal2, Hoxb9, Emc10, Epb41l3, Prmt3, Rpe, Rack1, Strap, Kctd19, Ptpdc1, Ncoa6, Ccnd2, Ccdc93, Nckipsd, Mrps2, Rilpl1, Ccdc13, Ppp1r37, Trappc13, Sipa1l3, Pik3r5,
Zfr2, Syngr4, Myo9a, Adcy1, Nudt16, Skor1, Cars2, Rbm39, Cdk8, Bok, Fbxo31, Lmbrd1, Cnn2, Dennd5b, Cobll1, Tbpl1, Ptger3, Ints14, Dll4, Fcer1g, Spidr, Chmp7, Dnah12, Tep1, Sms,
Top3b, Nars1, Cables1, Vps9d1, Meltf, Lmntd2, Trem1, Mtmr6, Fxyd5, Fam13a, Zc3hav1, Ift88, Nbas, Plekha8, Chn2, Pcyox1l, Psph, Rft1, Ss18l1, Eeig2, Sorl1, Col11a1, Bace1, Mul1, Bahcc1,
Fbxo3, Kpna6, Rdh13, Rsad1, Kcnk5, Fbrsl1, Cdk15, Gtf3a, Ndst2, Synrg, Avl9, Dclre1c, Pappa2, Il12rb2, Neu4, Atp2b1, Kalrn, Fbxo32, Atg13, Plekhg6, Prkcz, Arl4a, Epha7, Trub1, Pepf,
Psip1, Acsbg1, Rpl23a, Prdx1, Slc12a3, Vwa8, C19h16orf95, Scamp3, Mtcl2, Vat1l, Igsf5, Chlsn, Sppl2b, Ppie, Bub1b, Cpsf3, Cobl, Mon2, Kif5c, Dhrs3, Runx1, Mrap2, Nsun2, Map3k11, Abhd13,
Ptk7, Megf6, Sectm1a, Dgkh, Slc7a9, Fxr1, Mcm6, Farp2, Lsmem1, Nek1, Pcgf5, Psmc4, Rnf19b, Smyd3, Glrx3, Idh3g, Galns, Amdhd1, Ahcyl2, Pde1b, Fchsd1, Rab34, Ap1g2, Kansl2, Ambp,
Ankrd13c, Galnt13, Ubap2l, Dhx38, Pkhd1l1, Pias1, Stard3nl, Rpia, Klkb1, Gpatch3, Phkg2, Loxl1, Col2a1, Lsg1, Rnpc3, Per3, Trim38, Pfkp, Syap1, Gtf3c2, Nup210l, R3hdm1, Uggt1, Marcks, Spats2l,
Rnf152, Apeh, Usp36, Cpne7, Msi1, Dnajb9, Ehmt1, Bccip, Nasp, Cacnb3, Mrgbp, Pafah1b1, Myadm, Bcam, Masp1, Asb2, Pi4ka, Prmt7, Anapc16, Hsd17b8, Slc25a18, Cntrob, Taf5, Lamc2, Arhgef40,
Surf2, Rps8, Xrcc3, Vps4a, Hsp90ab1, Dpm2, Crtam, Arhgap28, Slc25a42, Egfl7, Tbc1d14, Gmnn, Mcm10, Cdc45, Fmr1, Tab3, Slc44a2, Creb3l2, Ctcf, Rrm2, Cdc5l, Ccdc40, Dock8, Furin, Slx9,
Herc2, Itgb3, Cyp21a1, Lat2, Wwc1, Ccndbp1, Cfap45, Catspere, Cpeb1, Tonsl, Sorbs1, Akr7a3, Gpr108, Slc1a2, Kiaa0319, Strn, Slc12a6, Tbx15, Rapgef1, Chp2, Ermn, Ndc80, Smg9, Col5a2, Ptprb,
Socs5, Rell1, Pla1a, Crisp1, Nup98, Tle4, Adprhl1, Erg, Myom1, Alg8, Dnah17, Apc, Golga7, Stk35, Fubp3, Lmtk2, Rtkn2, Ambra1, Smco4, Kctd2, Rps27l, Foxp1, Scd, Chadl, Drg1,
Sdf2l1, Cntnap5b, Kctd18, Ythdf3, Garin5b, Hck, Chd2, Rab21, Trmt44, Mtmr4, Dusp9, Iws1, Hhip, Rnd3, Pced1a, Txnl1, Glg1, Ska1, Myo18a, Itgam, Ca12, Csf1, Gphn, Dlgap1, Gmps,
Kmt2e, Kdm4c, Rce1, Kcnu1, Ankrd27, Ints12, Slc9a9, Atp2c2, Ddx11, Neu3, Mybl1, Gtpbp4, Gemin5, Wdr41, Ddost, Rnf111, Stat5b, Fdft1, Stx2, Rin1, Cpa1, Csf1r, Cdh17, Slc23a2, Lhpp,
Spata13, Atf4, Zfp110, Rabep1, Msmo1, Htt, U2af1l4, Pspc1, Epn3, Wdr90, Mier2, Myo6, Irx3, Add2, Stc1, Leng1, Xkr8, Ccdc47, Eps8l2, Leng8, Ehd2, Ktn1, Col27a1, Gulp1, Cfap53,
Tsc1, Adamts17, Adcy7, Drd4, S100pbp, Amfr, Timeless, Fam8a1, Cpne2, Sorbs2, Rspry1, Slc4a11, Septin3, Fam13c, Lonp1, Galm, Sertad2, Tmem121b, Fgfr1, Krt83, Map3k19, Fam193b, Tspan14, Hoxa1, Stox1,
Casq2, Arfgef2, Yipf6, Abca9, Lmcd1, Col5a1, Cyba, Diaph1, Rsph9, Slc10a7, Cdc123, Ecd, Rb1cc1, Iffo2, Golph3l, Itch, Gramd1b, Chd1, Supt3h, Mcm3, Qng1, Mrc2, Stk11, Pgpep1, Sack1d,
Pycr3, Dnah2, Cul9, Necap2, Txndc9, Terb2, Igdcc4, Plekhj1, Pus1, Chfr, Atxn2, Adck2, Limch1, Zfp512b, Get3, C9, Aifm2, Pten, Rnf141, Ndufa3, Carnmt1, Nr5a2, Zcchc8, Slc25a1, Pdia5,
Pmepa1, Itgb1bp1, Dgkd, Rbm33, Ptprz1, Cfap74, Ncoa2, Arhgap9, Prim2, Syne2, Cacna2d3, Sel1l2, Atf7ip, Ccdc88b, Pdk2, Stk33, Tmem63b, Ric3, Osbp, Catsper2, Slc36a4, Zfp598, Hemk1, Scamp4, Prrc1,
Rpl8, Slc2a13, Or51b6b, Flvcr1, Vps13d, Pgd, Mgme1, App, Serpine2, Slc41a1, Vcam1, Ube2i, Apaf1, Afg1l, Pgap6, Mpp7, Wipf3, Ccnt1, Edil3, Fus, Larp1, Dzip3, Fut1, Ppp3cc, Rfx5,
Spon1, Iars1, Lpcat4, C2h4orf17, Tm9sf3, Mypn, Meg3, Aig1, Lcor, Ippk, Tbl3, Aebp2, Mib1, Ids, Slc38a1, Pdlim2, Scn3a, Prdm11, Lemd2, Bicra, Med27, Nucb1, Zfp692, Dpf2, Tnik,
Dlg4, Ska3, RT1-Db1, Ube2v2, Tacc2, Snrnp40, Tsks, Rhou, Dusp5, Gatad2a, Cntn5, Ltbp1, Gabpb1, Nin, Stx12, Fam90a1a, Bnc2, Slc18b1, Fam20c, Arrdc3, Gxylt1, Rasgrf1, Trmt9b, Ndufs1, Slc4a5,
Evpl, Padi2, Rab3il1, Mctp2, Ubp1, Fam169a, Pak1, Tmem38b, Slc7a6, Mia3, Fkbp15, Eef2k, Dram2, Eif3h, Pde4d, Ctxn2, E2f3, Grhl3, Klhl6, Elk3, Hsd17b7, Mdga2, Supv3l1, Pold1, Abat,
Zfp37, Pex6, Mbd1, Tulp1, Ino80, Dock4, Txndc16, Hnrnpdl, Disp2, Ikzf5, Nos1, Jag2, Afap1, Shmt1, Spatc1l, Zbtb40, Prox1, Ercc6l2, Pml, Arhgef17, Sub1, Adgra2, Jakmip3, Axin1, Psmc6,
Slc49a4, Med25, Myo1g, Dhtkd1, Rnd1, Tekt2, Unkl, Scnn1b, Dpp10, Chga, Fam161b, Nup93, B3glct, Ano10, Parp4, Bcl2l11, Sema6a, Mindy2, Aldh18a1, Msl1, Rngtt

Disease: thymoma
A thymus cancer that derives from epithelial cells located in the thymus. The tumor cells in a thymoma look similar to the normal cells of the thymus, grow slowly, and rarely spread beyond the thymus.
Identifier: DOID:3275
Synonyms: thymomas
Parent terms: is a thymus cancer; is a Complex and Mixed Neoplasms
